Organism: Caenorhabditis elegans
Source: Alliance of Genome Resources disease annotations
Evidence codes: IEA electronic annotation

Associated genes (7):
- agt-1 (Methylated-DNA--protein-cysteine methyltransferase): implicated via orthology, IEA based on MGMT (Hsa)
- cyd-1 (G1/S-specific cyclin-D): marker via orthology, IEA based on CCND2 (Hsa)
- F59F5.3 (Protein kinase domain-containing protein): marker via orthology, IEA based on KIT (Hsa)
- fshr-1 (G-protein coupled receptors family 1 profile domain-containing protein): marker via orthology, IEA based on FSHR (Hsa), LHCGR (Hsa)
- hmp-2 (Armadillo/beta-catenin-like repeat protein;Beta-catenin-like protein hmp-2): implicated via orthology, IEA based on Ctnnb1 (Mmu)
- pes-1 (Forkhead box protein pes-1): implicated via orthology, IEA based on Foxl2 (Mmu)
- sgk-1 (Serine/threonine-protein kinase sgk-1): marker via orthology, IEA based on SGK1 (Hsa)

Disease: granulosa cell tumor
A sex cord-gonadal stromal tumor that has material basis in granulosa cells and arises from the sex cord stroma.
Identifier: DOID:2999
Synonyms: cancer of granulosa cells; Granulosa Cell Cancer; Granulosa Cell Cancers; granulosa cell neoplasm; Granulosa Cells Cancer; Granulosa Cells Cancers
Parent terms: is a sex cord-gonadal stromal tumor; is a ovarian cancer
